DNA repair-dependent chromatin remodeling
Rattus norvegicus, Gene Ontology annotations

A chromatin remodeling process that allows DNA repair enzyme to access genomic DNA and repair DNA lesions.

Identifier: GO:0140861
Synonyms: DNA damage-dependent chromatin remodelling
Parent terms: is a chromatin remodeling; part of DNA damage response
Aspect: biological process
Evidence codes: IBA biological aspect of ancestor; IEA electronic annotation; IMP mutant phenotype; ISO sequence orthology; ISS sequence or structural similarity; NAS non-traceable author statement

Genes annotated directly (8):
- Apbb1 (amyloid beta precursor protein binding family B member 1): involved in, IMP PMID:19282473
- Dtx3l (deltex E3 ubiquitin ligase 3L): involved in, IEA; ISO
- Kat5 (lysine acetyltransferase 5): involved in, NAS PMID:19282473; ISO
- Kdm1a (lysine demethylase 1A): acts upstream of or within, ISO
- Pcna (proliferating cell nuclear antigen): involved in, ISS; IEA; ISO
- Sirt6 (sirtuin 6): involved in, IEA; ISO
- Sirt7 (sirtuin 7): involved in, ISS; IBA; IEA; ISO
- Uimc1 (ubiquitin interaction motif containing 1): involved in, IBA; ISO

Genes annotated directly: involved in, ISO (12):
Sirt1, Hpf1, Asf1a, Parp2, Usp51, Aplf, Ctps1, Hdgfl2, Phf1, Ep300, Hdac3, Usp3

Genes annotated directly: involved in, ISS; ISO (6):
Babam1, Trip12, Brcc3, Rnf168, Ubr5, Rnf8
